Organism: Homo sapiens
Source: miEAA, GO Annotations indirect mature

microRNAs (142):
hsa-miR-103a-3p, hsa-miR-106a-5p, hsa-miR-106b-5p, hsa-miR-107, hsa-miR-1200, hsa-miR-1238-3p, hsa-miR-124-3p, hsa-miR-125a-3p, hsa-miR-1261, hsa-miR-1298-3p, hsa-miR-130a-3p, hsa-miR-130b-3p, hsa-miR-130b-5p, hsa-miR-1324, hsa-miR-146a-3p, hsa-miR-150-5p, hsa-miR-17-5p, hsa-miR-186-3p, hsa-miR-186-5p, hsa-miR-1911-3p, hsa-miR-192-5p, hsa-miR-194-5p, hsa-miR-196a-5p, hsa-miR-196b-5p, hsa-miR-199a-5p,
hsa-miR-19a-3p, hsa-miR-19b-3p, hsa-miR-203a-3p, hsa-miR-208a-5p, hsa-miR-208b-5p, hsa-miR-20a-5p, hsa-miR-20b-5p, hsa-miR-216b-5p, hsa-miR-218-1-3p, hsa-miR-219a-5p, hsa-miR-221-3p, hsa-miR-221-5p, hsa-miR-26b-5p, hsa-miR-301a-3p, hsa-miR-301a-5p, hsa-miR-301b-3p, hsa-miR-301b-5p, hsa-miR-3126-3p, hsa-miR-3140-3p, hsa-miR-3167, hsa-miR-3176, hsa-miR-3190-5p, hsa-miR-3191-5p, hsa-miR-3201, hsa-miR-335-5p,
hsa-miR-338-5p, hsa-miR-342-3p, hsa-miR-34b-5p, hsa-miR-34c-5p, hsa-miR-3609, hsa-miR-3666, hsa-miR-378a-5p, hsa-miR-381-3p, hsa-miR-3921, hsa-miR-3922-3p, hsa-miR-3934-5p, hsa-miR-3973, hsa-miR-4277, hsa-miR-4295, hsa-miR-4312, hsa-miR-4324, hsa-miR-4463, hsa-miR-4468, hsa-miR-4470, hsa-miR-4482-3p, hsa-miR-4491, hsa-miR-4514, hsa-miR-4517, hsa-miR-4524b-3p, hsa-miR-454-3p,
hsa-miR-4645-5p, hsa-miR-4653-3p, hsa-miR-4653-5p, hsa-miR-4657, hsa-miR-4671-3p, hsa-miR-4673, hsa-miR-4682, hsa-miR-4691-5p, hsa-miR-4692, hsa-miR-4722-5p, hsa-miR-4753-3p, hsa-miR-4768-5p, hsa-miR-4791, hsa-miR-4793-5p, hsa-miR-4794, hsa-miR-4796-3p, hsa-miR-5004-3p, hsa-miR-518a-5p, hsa-miR-5193, hsa-miR-519d-3p, hsa-miR-520g-3p, hsa-miR-520h, hsa-miR-526b-3p, hsa-miR-527, hsa-miR-544b,
hsa-miR-548ac, hsa-miR-548ah-5p, hsa-miR-548bb-3p, hsa-miR-548d-3p, hsa-miR-548h-3p, hsa-miR-548z, hsa-miR-556-5p, hsa-miR-5684, hsa-miR-576-3p, hsa-miR-584-3p, hsa-miR-589-3p, hsa-miR-6165, hsa-miR-627-3p, hsa-miR-640, hsa-miR-6515-3p, hsa-miR-660-3p, hsa-miR-661, hsa-miR-664a-5p, hsa-miR-670-3p, hsa-miR-6735-3p, hsa-miR-6749-3p, hsa-miR-6753-5p, hsa-miR-6778-3p, hsa-miR-6790-3p, hsa-miR-6792-3p,
hsa-miR-6809-3p, hsa-miR-6821-3p, hsa-miR-6833-3p, hsa-miR-6852-5p, hsa-miR-6880-3p, hsa-miR-7-5p, hsa-miR-7159-3p, hsa-miR-764, hsa-miR-766-5p, hsa-miR-7847-3p, hsa-miR-8073, hsa-miR-873-5p, hsa-miR-876-5p, hsa-miR-877-3p, hsa-miR-9-3p, hsa-miR-93-5p, hsa-miR-98-5p

microRNA set: positive regulation of calcium ion transport into cytosol (GO:0010524)
